# G protein-coupled glucose receptor activity

Organism: Schizosaccharomyces pombe
Source: Gene Ontology annotations
Aspect: molecular function
Evidence codes: IGI genetic interaction

Combining with an extracellular glucose molecule and transmitting the signal across the membrane by activating an associated G-protein; promotes the exchange of GDP for GTP on the alpha subunit of a heterotrimeric G-protein complex.

Genes annotated directly (1):
- git3 (G-protein-coupled receptor Git3): enables, IGI with gpa2 (part of adenylate cyclase-activating glucose-activated G protein-coupled receptor signaling pathway) PMID:11014802

Identifier: GO:1990576
Synonyms: G-protein coupled glucose receptor activity
Parent terms: is a G protein-coupled receptor activity
